PD168461
Homo sapiens, Probes & Drugs

Targets (4):
- ACHE (acetylcholinesterase (Yt blood group)): biochemical pActivity 4.54
- MAOB (monoamine oxidase B): biochemical pActivity 4.5
- MAOA (monoamine oxidase A): biochemical pActivity 4.83
- BCHE (butyrylcholinesterase): covalent; biochemical pActivity 4.65
